microRNA set: spongiotrophoblast differentiation (GO:0060708)
Species: Rattus norvegicus
Database: miEAA, GO Annotations indirect mature

microRNAs (1):
- rno-miR-30c-1-3p
